Double uterus-hemivagina-renal agenesis
Homo sapiens, Enrichr library Rare Diseases AutoRIF Gene Lists

Set type: genes associated with a disease
Resource: https://amp.pharm.mssm.edu/geneshot/

Genes (103):
ACE ACR ANG APC APOB APOE APP ATM ATR BAD BAX BCL2 BCL6 BCR BDNF BID BLM BMP4 BRCA1 BRCA2 C2 C3 CA1 CA2 CAD
CASP3 CD19 CD27 CD34 CD38 CD4 CD40 CD68 CDKN2A CFTR COIL CRP DBP DCX DMD EGFR ERBB2 ERG FAS FGF10 FGF8 FGFR2 FH GAN GDNF
GFAP GLI3 H2AX HBA1 HP ITCH KIT KRAS KY LIG4 MAL MDM2 MKI67 MSC MSX1 MYC MYCN NBN NODAL PAH PARP1 PAX3 PIP POLE POMC
PRKN PTEN PTH RAD50 RAD51 RAG2 RAN RARA RARS1 REN RET RHO RUNX1 RUNX2 SCD SHH SOD1 SRC SRI TG TGFB1 TLE5 TNF TP53 TTPA
WNT1 WT1 XRCC6
